Rictor
Mus musculus, miEAA, NPInter mature

microRNAs (60):
- mmu-miR-466a-3p
- mmu-miR-3472
- mmu-miR-204-5p
- mmu-miR-302c-3p
- mmu-miR-467b-3p
- mmu-miR-466c-3p
- mmu-miR-192-5p
- mmu-miR-467e-3p
- mmu-miR-1907
- mmu-miR-409-3p
- mmu-miR-297b-3p
- mmu-miR-211-5p
- mmu-miR-466b-3p
- mmu-miR-1981-5p
- mmu-miR-467g
- mmu-miR-692
- mmu-miR-7a-1-3p
- mmu-miR-291a-3p
- mmu-miR-883b-3p
- mmu-miR-297c-3p
- mmu-miR-195a-5p
- mmu-miR-322-3p
- mmu-miR-195b
- mmu-miR-654-3p
- mmu-miR-6342
- mmu-miR-582-3p
- mmu-miR-350-3p
- mmu-miR-669m-3p
- mmu-miR-703
- mmu-miR-503-3p
- mmu-miR-1839-3p
- mmu-miR-466i-3p
- mmu-miR-677-5p
- mmu-miR-297a-3p
- mmu-miR-291b-3p
- mmu-miR-302b-3p
- mmu-miR-338-3p
- mmu-miR-3471
- mmu-miR-540-3p
- mmu-miR-335-3p
- mmu-miR-466e-3p
- mmu-miR-15a-3p
- mmu-miR-466d-3p
- mmu-miR-1971
- mmu-miR-497a-5p
- mmu-miR-215-5p
- mmu-miR-6353
- mmu-miR-15b-3p
- mmu-miR-710
- mmu-miR-883a-3p
- mmu-miR-188-3p
- mmu-miR-450b-3p
- mmu-miR-6419
- mmu-miR-1192
- mmu-miR-16-1-3p
- mmu-miR-467f
- mmu-miR-466f-3p
- mmu-miR-101a-3p
- mmu-miR-467d-3p
- mmu-miR-467a-3p
